# >2SD up or down untreated vs palbo treated MCF7 and T47D

Organism: Homo sapiens
Source: Enrichr library Enrichr Users Contributed Lists 2020
Set type: gene lists contributed by users
Resource: https://maayanlab.cloud/Enrichr

Genes (458):
ABAT, ABCB11, ABCD1, ABCG4, ABHD2, ABHD4, ACAA1, ACAD8, ACOT11, ACOX1, ACP6, ADCY3, ADGRG6, AEBP2, AGA, AGPS, AKAP5, AKR1B10, AKR1B15, AKR1C1, AKR1C2, AKR1C3, AKR1C4, ANKH, ANLN,
ANP32E, ANXA3, APOL1, APOL2, AQP3, ARHGDIB, ARMCX1, ARMCX2, ARNT2, ARSA, AS3MT, ASAH1, ASF1B, ATAD2, ATP2A3, ATP6V0A4, ATP6V1B1, AURKA, AURKB, AZGP1, AZI2, B3GNT3, BAG2, BARD1, BCAS1,
BCL2, BICDL1, BIRC5, BMP7, BPIFB1, BUB1, CA8, CALML5, CAPN5, CAPN9, CASP4, CASP5, CAV1, CAVIN1, CBLC, CCNA2, CCNB1, CCNB2, CCND1, CCNE2, CD40, CDC20, CDC45, CDCA2, CDCA3,
CDCA5, CDCA8, CDKL5, CDKN2C, CEACAM1, CEACAM5, CEACAM6, CEACAM7, CELF2, CENPF, CENPH, CENPI, CENPP, CENPQ, CENPU, CENPV, CENPW, CHAF1A, CHAF1B, CHN1, CINP, CKAP2, CLDN1, CLIC6, CLSPN,
CMPK2, COL22A1, CPE, CPQ, CPVL, CROT, CTBS, CTDSPL2, CTNNAL1, CTSC, CTSL, CTSV, DCDC2, DDX39A, DHPS, DHX58, DMKN, DNA2, DNAJC12, DNMT1, DNMT3B, DOK1, DTL, DVL1, DVL1P1,
ECT2, EFEMP1, EHF, ENO2, ENPP4, EPHA7, ESPL1, ETFRF1, ETNK1, ETNK2, EXO1, FAM47A, FAM47B, FAM47C, FAM47DP, FANCA, FANCD2, FANCI, FBXL16, FGD3, FLVCR2, FREM2, FXYD4, GAA, GABARAPL1,
GABARAPL3, GALC, GALNS, GDF15, GFPT2, GFRA1, GGACT, GLA, GLRX, GON4L, GPC1, GPNMB, GPRC5A, GRN, GSN, GSTK1, GTSE1, H1-10, H1-2, H1-3, H1-4, H1-5, H1-6, H2AC21, H3C13,
H3C14, H3C15, HAT1, HDAC4, HELLS, HENMT1, HIRIP3, HMGB2, HMMR, HRNR, IDUA, IFIT1, IFIT1B, IFIT2, IFIT3, IL18, IMPA2, INCENP, ISG15, ISG20, ITGA5, IVL, KBTBD7, KCNK2, KIF11,
KIF20A, KIF20B, KIF21B, KIF22, KIF23, KIF2C, KIF4A, KIF4B, KIFC1, KLK6, KMT2E, KMT5C, KNL1, KNSTRN, KPNA2, KRT1, KRT10, KRT14, KRT15, KRT19, KRT2, KRT5, KRT6A, KRT6B, KRT6C,
KRT77, KRT82, KRT9, KRTCAP3, LASP1, LBR, LGALS3BP, LIG1, LMO4, LOXL1, LPIN2, LRRC14, LYRM9, MAN2B1, MAOA, MAP3K6, MAZ, MCM8, MFSD11, MGLL, MID1, MIS18A, MIS18BP1, MKI67, MMAA,
MND1, MNX1, MOCS1, MSI1, MT1X, MT2A, MTRES1, MUC16, MUC5AC, MVP, MX1, MX2, NCAM2, NCAPD2, NCAPD3, NCAPG, NCAPG2, NCAPH, NCAPH2, NDC80, NDN, NDRG1, NFAT5, NFIB, NHLRC3,
NLRP12, NLRX1, NOVA2, NPY1R, NSD2, NUF2, NUSAP1, OAS2, OASL, OGG1, OIP5, OSBPL6, OTULINL, PACSIN3, PARP2, PARP4, PAX9, PBK, PCLAF, PCNA, PCP4, PDGFB, PEG10, PEX11A, PGM2L1,
PHF19, PHGDH, PHLDA3, PIEZO1, PIK3IP1, PLA2G15, PLA2G4F, PLEKHA4, PLK1, PM20D2, PNPLA8, POF1B, POLA1, POLA2, POLD3, POLE, PPRC1, PRC1, PRIM1, PRIM2, PRR11, PRR15, PSG1, PSG3, PSG4,
PSG6, PSG7, PSG8, PSG9, PSIP1, PSPH, PTBP2, PTK2B, PTK6, PTTG1, PTTG2, PTTG3P, QSOX1, RAB11FIP5, RAB27B, RAB37, RAB38, RAC2, RACGAP1, RAD18, RAD54B, RASSF2, RBL1, RBP7, RENBP,
RIF1, RLF, RNASET2, RNF168, RNF227, RPP21, RRM1, RRM2, S100A14, S100A6, S100A7, S100A7A, S100A7P3, S100A8, SAC3D1, SACK1D, SALL2, SCCPDH, SCIN, SCUBE2, SEMA3B, SERPINA1, SERPINA3, SERPINB5, SERPINI1,
SFN, SFXN3, SGO2, SGSH, SGSM2, SHCBP1, SHFL, SHH, SIAE, SIVA1, SIX4, SKA1, SKA3, SKP2, SLBP, SLC12A6, SLC16A3, SLC1A1, SLC25A16, SLC35F6, SLC52A3, SLCO3A1, SMC4, SOD3, SORBS2,
SPAG5, SPC24, SPC25, SPRR1A, SPRR3, ST3GAL1, STMN1, STUM, STX3, SULT1A1, SULT1A2, SULT1A3, SULT1A4, SUV39H1, SYNE2, TACC3, TAGLN, TENM3, TEX13C, TFAP2A, TFAP4, TFCP2, TFF1, TFF3, TGM2,
TIMELESS, TIPIN, TK1, TMEM106C, TMEM63A, TMT1A, TNIK, TOM1L2, TOP2A, TPX2, TRIM34, TROAP, TTLL5, TUBB3, TYMS, UBE2C, UBE2S, UBE2T, UHRF1, USP1, VTCN1, WDR62, WDR76, WEE1, WFS1,
YY1AP1, ZBTB2, ZCCHC3, ZDBF2, ZNF292, ZNF410, ZWINT, ZXDC
